Organism: Homo sapiens
Source: MSigDB 2026.2.Hs, Human Phenotype Ontology

Members (17):
ADGRV1, DNAJC30, MT-ATP6, MT-CO1, MT-CO3, MT-CYB, MT-ND1, MT-ND2, MT-ND4, MT-ND4L, MT-ND5, MT-ND6, MYO7A, NDUFS2, PDZD7, USH2A, WHRN

Gene set: HP_REDUCED_CONTRAST_SENSITIVITY
Reduced contrast sensitivity. An abnormality in perception of contrast. Spatial contrast is a physical dimension referring to the light-dark transition of a border or an edge in an image that delineates the existence of a pattern or an object. Contrast sensitivity refers to a measure of how much contrast a person requires to see a target. Contrast-sensitivity measurements differ from acuity measurements; acuity is a measure of the spatial-resolving ability of the visual system under conditions of very high contrast, whereas contrast sensitivity is a measure of the threshold contrast for seeing a target. [https://orcid.org/0000-0003-0986-4123, PMID:12809156]
Exact source: HP:0032036
